# CHRYSIN DIMETHYL ETHER

Organism: Homo sapiens
Source: Probes & Drugs

Targets (7):
- ABCG2 (ATP binding cassette subfamily G member 2 (JR blood group)): cellular pActivity 5.0
- ALDH1A1 (aldehyde dehydrogenase 1 family member A1): biochemical pActivity 4.55
- KDM4E (lysine demethylase 4E): biochemical pActivity 4.6
- KMT2A (lysine methyltransferase 2A): biochemical pActivity 4.65
- MEN1 (menin 1): biochemical pActivity 4.65
- NPC1 (NPC intracellular cholesterol transporter 1): biochemical pActivity 5.65
- RAB9A (RAB9A, member RAS oncogene family): biochemical pActivity 5.75
